microRNA set: Ky
Species: Mus musculus
Database: miEAA, miRTarBase mature

microRNAs (4):
- mmu-miR-675-5p
- mmu-miR-532-3p
- mmu-miR-9-5p
- mmu-miR-3470a
